Organism: Homo sapiens
Source: miEAA, miRTarBase mature

microRNAs (19):
- hsa-miR-149-3p
- hsa-miR-1827
- hsa-miR-335-5p
- hsa-miR-4316
- hsa-miR-4710
- hsa-miR-4722-5p
- hsa-miR-4728-5p
- hsa-miR-4768-3p
- hsa-miR-589-5p
- hsa-miR-665
- hsa-miR-6746-5p
- hsa-miR-6771-5p
- hsa-miR-6785-5p
- hsa-miR-6804-5p
- hsa-miR-6808-5p
- hsa-miR-6840-3p
- hsa-miR-6883-5p
- hsa-miR-6893-5p
- hsa-miR-940

microRNA set: CCDC120
